Organism: Mus musculus
Source: CellMarker 2.0
Tissue: Undefined
Condition: normal

Marker genes (17):
- Bcl11a (BCL11 transcription factor A): experiment (PMID 31974159)
- CD11: company (PMID )
- Cd207 (CD207 antigen): experiment (PMID 33031383)
- Cd24a (CD24a antigen): company (PMID )
- Cd74 (CD74 antigen (invariant polypeptide of major histocompatibility complex, class II antigen-associated)): review (PMID 33618746)
- Cd80 (CD80 antigen): company (PMID )
- Cd83 (CD83 antigen): review (PMID 32362900)
- Cd86 (CD86 antigen): company (PMID )
- Edn3 (endothelin 3): experiment (PMID 33597522)
- Epcam (epithelial cell adhesion molecule): experiment (PMID 33031383)
- Flt3 (FMS-like tyrosine kinase 3): experiment (PMID 31974159)
- Itgae (integrin alpha E, epithelial-associated): reported as CD103; experiment (PMID 33031383)
- Itgam (integrin alpha M): experiment (PMID 33031383)
- Itgax (integrin alpha X): company (PMID ); experiment (PMID 33031383)
- MHC class II: company (PMID )
- Ptprc (protein tyrosine phosphatase receptor type C): company (PMID )
- Siglec-F: company (PMID )

Cell type: Dendritic cell, Undefined
Cell Ontology: CL:0000451
Papers: Lineage tracing on transcriptional landscapes links state to fate during differentiation. Science (New York, N.Y.) 2020 (PMID 31974159) | The CD83 Molecule - An Important Immune Checkpoint. Frontiers in immunology 2020 (PMID 32362900) | Network analysis of transcriptomic diversity amongst resident tissue macrophages and dendritic cells in the mouse mononuclear phagocyte system. PLoS biology 2020 (PMID 33031383) | Inference and analysis of cell-cell communication using CellChat. Nature communications 2021 (PMID 33597522) | scSorter: assigning cell to known cell types according to marker genes. Genome biology 2021 (PMID 33618746)
